Organism: Rattus norvegicus
Source: Rat Genome Database disease ontology annotations
Evidence codes: ISO sequence orthology; ISS sequence or structural similarity

Genes annotated directly (1):
- Ercc5 (ERCC excision repair 5, endonuclease): ISO from CTD; ISO from OMIM; ISS from MouseDO

Disease: xeroderma pigmentosum group G
A xeroderma pigmentosum that has material basis in homozygous or compound heterozygous mutation in the ERCC5 gene on chromosome 13q33.
Identifier: DOID:0110849
Synonyms: xeroderma pigmentosum, complementation group G; XP7; XPG; XPGC; XP, group G
Parent terms: is a xeroderma pigmentosum
